# Congenital Myasthenic Syndromes, Presynaptic

Organism: Homo sapiens
Source: DisGeNET, curated associations
Class: Disease or Syndrome

Associated genes (19):
- SYT2 (synaptotagmin 2): score 0.51; CTD, ORPHANET; 1 papers
- COL13A1 (collagen type XIII alpha 1 chain): score 0.50; CTD, ORPHANET; 1 papers
- SLC18A3 (solute carrier family 18 member A3): score 0.50; CTD, ORPHANET; 1 papers
- SNAP25 (synaptosome associated protein 25): score 0.50; CTD, ORPHANET; 2 papers
- SLC5A7 (solute carrier family 5 member 7): score 0.50; CTD, ORPHANET; 1 papers
- AGRN (agrin): score 0.50; CTD, ORPHANET; 2 papers
- CHRNB1 (cholinergic receptor nicotinic beta 1 subunit): score 0.30; CTD; 0 papers
- CHRND (cholinergic receptor nicotinic delta subunit): score 0.30; CTD; 0 papers
- CHRNG (cholinergic receptor nicotinic gamma subunit): score 0.30; CTD; 1 papers
- DPAGT1 (dolichyl-phosphate N-acetylglucosaminephosphotransferase 1): score 0.30; CTD; 0 papers
- GFPT1 (glutamine--fructose-6-phosphate transaminase 1): score 0.30; CTD; 1 papers
- LRP4 (LDL receptor related protein 4): score 0.30; CTD; 0 papers
- MYO9A (myosin IXA): score 0.30; ORPHANET; 1 papers
- SCN4A (sodium voltage-gated channel alpha subunit 4): score 0.30; CTD; 1 papers
- SLC25A1 (solute carrier family 25 member 1): score 0.30; ORPHANET; 0 papers
- VAMP1 (vesicle associated membrane protein 1): score 0.30; ORPHANET; 1 papers
- PREPL (prolyl endopeptidase like): score 0.30; CTD; 0 papers
- ALG2 (ALG2 alpha-1,3/1,6-mannosyltransferase): score 0.30; CTD; 0 papers
- ALG14 (ALG14 UDP-N-acetylglucosaminyltransferase subunit): score 0.30; CTD; 0 papers

UMLS: C0751884
